primosome complex
Homo sapiens, Harmonizome dataset GO Cellular Component Annotations 2015

Any of a family of protein complexes that form at the origin of replication and function in replication restart in all organisms. Early complexes initiate double-stranded DNA unwinding. The core unit consists of a replicative helicase and a primase. The helicase further unwinds the DNA and recruits the polymerase machinery. The primase synthesizes RNA primers that act as templates for complementary stand replication by the polymerase machinery. The primosome contains a number of associated proteins and protein complexes and is part of the replication initiation process. (Gene Ontology, GO_1990077)

Link: http://amigo.geneontology.org/amigo/term/GO:1990077
Set type: cellular component

Genes (2):
PRIM1, PRIM2
